# nemaline myopathy 11

Organism: Rattus norvegicus
Source: Alliance of Genome Resources disease annotations
Evidence codes: IEA electronic annotation

A nemaline myopathy characterized by onset of slowly progressive muscle weakness in the first decade of life that has material basis in homozygous or compound heterozygous mutation in the MYPN gene on chromosome 10q21.

Associated genes (1):
- Mypn (myopalladin): implicated via orthology, IEA based on MYPN (Hsa), Mypn (Mmu)

Identifier: DOID:0110933
Synonyms: CMYO24; CMYP4; congenital myopathy 24; MYPN-related myopathy; NEM11; nemaline myopathy 11, autosomal recessive
Parent terms: is a autosomal recessive disease; is a nemaline myopathy
